Phenotype: response to gravity
Species: Danio rerio
Database: ZFIN single-gene phenotypes, by affected structure or process
Description: Any process that results in a change in state or activity of a cell or an organism (in terms of movement, secretion, enzyme production, gene expression, etc.) as a result of a gravitational stimulus.
Identifier: GO:0009629
Synonyms: response to gravitational stimulus
Parent terms: is a response to abiotic stimulus
Aspect: biological process

Genes whose perturbation gives this phenotype (1):
- nbeaa (neurobeachin a): (decreased occurrence) nbeaa<fh364/fh364> (AB/TU) ZDB-PUB-141209-8
